Organism: Homo sapiens
Source: DSigDB
Evidence: ChEMBL activity

Targets (1):
- MAPT (microtubule associated protein tau): Potency 10000.0 nM

Compound: DANTROLENE SODIUM
